Gene list: Abnormal Mesenteric Lymph Node Morphology MP:0005232
Species: Mus musculus
Database: Enrichr library MGI Mammalian Phenotype Level 4 2024
Set type: genes associated with a phenotype
Resource: http://www.informatics.jax.org/

Genes (22):
- Ltb (lymphotoxin B)
- Ccr9 (C-C motif chemokine receptor 9)
- Txnip (thioredoxin interacting protein)
- Rrm2b (ribonucleotide reductase M2 B (TP53 inducible))
- Ptgs2 (prostaglandin-endoperoxide synthase 2)
- Angptl4 (angiopoietin-like 4)
- Sharpin (SHANK-associated RH domain interacting protein)
- Runx3 (runt related transcription factor 3)
- Ryr2 (ryanodine receptor 2, cardiac)
- Tnfrsf11a (tumor necrosis factor receptor superfamily, member 11a, NFKB activator)
- Tcirg1 (T cell, immune regulator 1, ATPase, H+ transporting, lysosomal V0 protein A3)
- Relb (Relb proto-oncogene, NFKB subunit)
- Ccl25 (C-C motif chemokine ligand 25)
- Il7 (interleukin 7)
- Pole4 (polymerase (DNA-directed), epsilon 4 (p12 subunit))
- Il2rg (interleukin 2 receptor, gamma chain)
- Nfkb2 (nuclear factor of kappa light polypeptide gene enhancer in B cells 2, p49/p100)
- Tnf (tumor necrosis factor)
- Foxp3 (forkhead box P3)
- Nkx2-3 (NK2 homeobox 3)
- Il10rb (interleukin 10 receptor, beta)
- Jak3 (Janus kinase 3)
